abnormal type ii pneumocyte morphology
Mus musculus (genes given as human orthologs), Harmonizome dataset MPO Gene-Phenotype Associations

any structural anomaly of the granular and roughly cuboidal cells typically found at the alveolar-septal junction that modulate the fluid surrounding the alveolar epithelium by secreting and recycling surfactants, and also contribute to tissue repair and can differentiate after injury into a type I pneumocyte; type II cells cover a much smaller surface area than type I cells (less than 5 percent), but are much more numerous and contain lamellar bodies on the apical surface where surfactant is stored (Mammalian Phenotype Ontology, MP_0002275)

Link: http://www.informatics.jax.org/searches/Phat.cgi?id=MP:0002275
Set type: phenotype
Association: gene-phenotype associations from phenotyping studies of knockout mice
Measurement: association by various assays depending on phenotype

Genes (44):
NDST1 CAV1 NKX2-1 SFTPD RAB38 ADGRF5 HSPA5 TGFB3 TCF21 NPC1 NPC2 ERRFI1 CYP1A2 LRRK2 SFTPB BMPER NABP2 NOS3 CITED2 LYST HOPX HBEGF HPS1 IGF1 MAPK6
HSD11B1 PTHLH LYZ LHX4 ABCA12 ABCA3 PTGES3 NR3C1 LIPA HOXA5 GLI2 CEBPA TMEM38B CCN2 EGFR SFTPC CBY1 FSTL1 EPAS1
